Organism: Homo sapiens
Source: ChEA3, ARCHS4 co-expression library
Content: the 300 genes whose expression follows the factor's most closely across public RNA-seq samples

Co-expressed genes (300):
PRRC2A, PRRC2B, ZC3H7B, GNB1, FBXL19, SBF1, BAG6, ATXN7L3, ATN1, U2AF2, CIC, EEF2, GANAB, CLSTN1, NACC1, TNPO2, KDM5C, INTS1, FAM168B, UBA1, PRKCSH, HNRNPL, MINK1, PRR12, PRPF19,
BTBD2, HNRNPUL1, TAOK2, SCAF1, TRIM28, TRAF7, LSS, ILF3, SYNGAP1, HCFC1, ATXN2L, TCF3, UPF1, CARM1, MAZ, ARF3, SRRM2, DAB2IP, SCRIB, PLCG1, NFE2L1, PRPF8, LLGL1, MLLT1, ZNF512B,
CALM3, CDC42BPB, RAI1, MEGF8, SMG5, GIT1, PTPN23, HIRA, NLGN2, NEURL4, YWHAG, NELFB, GCN1, KLC2, MAPK8IP3, ADGRL1, FADS2, REPIN1, LMNB2, LARP1, STRN4, MTA1, APP, GDI1, USP5,
ANKRD52, ZMIZ2, AP2B1, CCAR2, FSCN1, HNRNPUL2-BSCL2, ATP1A1, INCENP, VARS1, PTPA, BLTP2, CLUH, PPP6R1, CHD4, NOP9, DYNLL2, ABL1, SYMPK, PCNX3, PIP5K1C, CPSF1, EIF4G1, PTPRS, ACIN1, CLSTN3,
LSM14B, RAVER1, SPTAN1, INPPL1, GTF3C1, HYOU1, SEC16A, DCTN1, CHERP, MOGS, SNRNP70, ERF, POM121, TMEM63B, NCOR2, SF1, PLXNB2, B4GALNT4, PBX2, FUS, HNRNPUL2, MTSS2, ACAP3, PPP1R9B, ARHGAP35,
FASN, PKD1P1, SND1, PPFIA3, SPTBN2, CEP170B, PLXNA1, AARS1, TMEM259, REXO1, DAZAP1, DNAJC5, SNRNP200, GLYR1, UBQLN4, HS6ST1, CPSF7, RNF187, TTYH3, SF3A1, PIK3R2, PKD1, KIF1A, SUPT6H, PI4KA,
ELOCP4, WIZ, NMTRS-TGA3-1, IGHD1-1, IGHD1-14, IGHD1-20, IGHD1-26, IGHD1-7, IGHD1OR15-1A, IGHD1OR15-1B, IGHD2-21, IGHD4-11, IGHD4-17, IGHD4-23, IGHD4-4, IGHD4OR15-4A, IGHD4OR15-4B, IGHD5-12, IGHD5-18, IGHD5-24, IGHD5-5, IGHD5OR15-5A, IGHD5OR15-5B, IGHD6-13, IGHD6-19,
IGHD6-25, IGHD6-6, IGHD7-27, IGHVIII-22-2, TRBD1, TRDD1, TRDD2, TRDD3, PSMD3, TRIM60P10Y, DGCR2, SKI, TRRAP, CLIP2, DVL3, ATP13A2, TSPY21P, AP3D1, TAF15, SEPTIN9, IGHD3OR15-3A, IGHD3OR15-3B, ELOCP13, KRTAP5-14P, GTF2I,
ZNF598, BRSK1, UBTF, LENG8, SLC7A1, MPRIP, YWHAEP2, SLC25A23, GSK3A, MTND3P3, TSPY16P, TNRC18, HDGF, GOLGA2P7, ACLY, ZDHHC8, HUWE1, TBC1D9B, DNAJB2, ELOCP9, CIZ1, IGHD2OR15-2A, IGHD2OR15-2B, CDY8P, ARFGAP1,
ANAPC2, RCC2, CHD3, TLE5, LMNB1, FAM168A, RANGAP1, PITPNM1, DVL1, SF3A2, SMARCA4, ZNF664, LONP1, AKT1, ADD1, FBRSL1, SSRP1, PTMS, KIFC1, SELENON, MTND3P20, DDB1, USP19, TTLL12, GPR107,
CACNG7, RAD23B, MTA2, CDK16, WDR82, CSNK1G2, KMT2D, DLG4, CADM4, CNOT12, AP2A1, ARHGDIA, SRCAP, FAM131B, VAV2, ZNF865, KMT2B, SZRD1, PLEKHM2, CAD, TCF20, NSD2, TMEM132A, MGAT4B, STMN3,
PEX5, MTCL2, LDB1, DYNC1H1, SLC4A2, IGKV2D-36, WDR6, EIF3C, PTPRF, LMTK3, MGAT3, KIFC2, APH1A, DCAF15, DOT1L, TRAF4, FAM219A, RIMS3, SREBF1, PFKL, ARHGEF2, ELOCP10, ELOCP34, NUP210, FBRS

Transcription factor: SREBF2 (sterol regulatory element binding transcription factor 2)
